ceramide metabolic process (GO:0006672)
Drosophila melanogaster, FlyEnrichr library GO Biological Process GeneRIF

Set type: genes linked to the term through PubMed papers that mention both

Genes (12):
192347 Acsl bchs Gal Gba1a Gba1b GstS1 htl InR Sap-r schlank Sirt2
